# body cavity or lining

Organism: Mus musculus
Source: Alliance of Genome Resources curated wild-type expression
Aspect: anatomical structure
Further genes annotated only to more specific terms: 876

Genes expressed here (51):
- Abcb10 (ATP-binding cassette, sub-family B member 10): (TS21, RNA in situ) PMID:10835348
- Anxa5 (annexin A5): (TS23, RNA in situ) PMID:21267068
- Asnsd1 (asparagine synthetase domain containing 1): (TS23, RNA in situ) PMID:21267068
- Atxn7 (ataxin 7): (TS23, RNA in situ) PMID:21267068
- Cnn3 (calponin 3, acidic): (TS23, RNA in situ) PMID:21267068
- Col1a2 (collagen, type I, alpha 2): (TS23, RNA in situ) PMID:21267068
- Col26a1 (collagen, type XXVI, alpha 1): (TS23, RNA in situ) PMID:21267068
- Dzip1 (DAZ interacting protein 1): (TS23, RNA in situ) PMID:21267068
- Epor (erythropoietin receptor): (TS10, immunohistochemistry)
- Grb10 (growth factor receptor bound protein 10): (TS23, RNA in situ) PMID:21267068
- H2ac19 (H2A clustered histone 19): (TS23, RNA in situ) PMID:21267068
- Il11ra1 (interleukin 11 receptor subunit alpha 1): (TS23, RNA in situ) PMID:21267068
- Islr (immunoglobulin superfamily containing leucine-rich repeat): (TS23, RNA in situ) PMID:21267068
- Lgals1 (lectin, galactose binding, soluble 1): (TS23, RNA in situ) PMID:21267068
- Lin28a (lin-28 homolog A): (TS15, immunohistochemistry) PMID:14643679
- Maged1 (MAGE family member D1): (TS23, RNA in situ) PMID:21267068
- Mcm2 (minichromosome maintenance complex component 2): (TS23, RNA in situ) PMID:21267068
- Mcm5 (minichromosome maintenance complex component 5): (TS23, RNA in situ) PMID:21267068
- Mettl8 (methyltransferase 8, methylcytidine): (TS23, RNA in situ) PMID:21267068
- Msn (moesin): (TS23, RNA in situ) PMID:21267068
- Myh10 (myosin, heavy polypeptide 10, non-muscle): (TS23, RNA in situ) PMID:21267068
- Nde1 (nudE neurodevelopment protein 1): (TS23, RNA in situ) PMID:21267068
- Nedd4 (neural precursor cell expressed, developmentally down-regulated 4): (TS23, RNA in situ) PMID:21267068
- Ninj1 (ninjurin 1): (TS23, RNA in situ) PMID:21267068
- Notch1 (notch 1): (TS10, immunohistochemistry) PMID:17685488
- Notch2 (notch 2): (TS23, RNA in situ) PMID:21267068
- Nxn (nucleoredoxin): (TS23, RNA in situ) PMID:21267068
- Pcdhga9 (protocadherin gamma subfamily A, 9): (TS23, RNA in situ) PMID:21267068
- Phactr2 (phosphatase and actin regulator 2): (TS23, RNA in situ) PMID:21267068
- Pif1 (PIF1 5'-to-3' DNA helicase): (TS23, RNA in situ) PMID:21267068
- Pimreg (PICALM interacting mitotic regulator): (TS23, RNA in situ) PMID:21267068
- Ppm1f (protein phosphatase 1F (PP2C domain containing)): (TS23, RNA in situ) PMID:21267068
- Ptprf (protein tyrosine phosphatase receptor type F): (TS22, RNA in situ) PMID:9784606
- Ptprm (protein tyrosine phosphatase receptor type M): (TS23, RNA in situ) PMID:21267068
- Rasip1 (Ras interacting protein 1): (TS23, RNA in situ) PMID:21267068
- Rcn1 (reticulocalbin 1): (TS23, RNA in situ) PMID:21267068
- Rhobtb3 (Rho-related BTB domain containing 3): (TS23, RNA in situ) PMID:21267068
- Rhoj (ras homolog family member J): (TS23, RNA in situ) PMID:21267068
- Sar1a (secretion associated Ras related GTPase 1A): (TS23, RNA in situ) PMID:21267068
- Skida1 (SKI/DACH domain containing 1): (TS23, RNA in situ) PMID:21267068
- Slbp (stem-loop binding protein): (TS23, RNA in situ) PMID:21267068
- Strn4 (striatin, calmodulin binding protein 4): (TS23, RNA in situ) PMID:21267068
- Tead2 (TEA domain family member 2): (TS23, RNA in situ) PMID:21267068
- Tfb2m (transcription factor B2, mitochondrial): (TS23, RNA in situ) PMID:21267068
- Tln1 (talin 1): (TS23, RNA in situ) PMID:21267068
- Tsnax (translin-associated factor X): (TS23, RNA in situ) PMID:21267068
- Tyms (thymidylate synthase): (TS23, RNA in situ) PMID:21267068
- Unc45a (unc-45 myosin chaperone A): (TS23, RNA in situ) PMID:21267068
- Vasn (vasorin): (TS15, RNA in situ) PMID:22426063; (TS15, knock-in reporter) PMID:22426063
- Zfp36l1 (zinc finger protein 36, C3H type-like 1): (TS23, RNA in situ) PMID:21267068
- Zfp422 (zinc finger protein 422): (TS23, RNA in situ) PMID:21267068

Identifier: EMAPA:16060
Parent terms: is a cavity or lining; part of embryo
Child terms with annotated genes: intraembryonic coelom (875); mesothelium (307); thoracic cavity (3)
